PAIP1
Homo sapiens, Enrichr library BioPlex 2017

Set type: proteins that physically interact with the named protein or belong to its complex
Resource: http://bioplex.hms.harvard.edu/

Genes (12):
PAIP2 ZCCHC3 SREK1 TRA2A GSPT2 STAU2 H2AX PABPC1L ELAVL2 CELF5 MKRN2 HNRNPDL
